Organism: Homo sapiens
Source: Enrichr library Rummagene signatures
Set type: gene sets mined from supplementary tables of open-access papers
Resource: https://rummagene.com/

Labelled up (35):
- FCGR3B (Fc gamma receptor IIIb)
- MARCKS (myristoylated alanine rich protein kinase C substrate)
- ZNF679 (zinc finger protein 679)
- MAFB (MAF bZIP transcription factor B)
- S100A8 (S100 calcium binding protein A8)
- PLAC8 (placenta associated 8)
- S100A9 (S100 calcium binding protein A9)
- TYROBP (transmembrane immune signaling adaptor TYROBP)
- H2BC5 (H2B clustered histone 5)
- FCN1 (ficolin 1)
- ZNF722 (zinc finger protein 722)
- DYSF (dysferlin)
- ZNF506 (zinc finger protein 506)
- PDSS1 (decaprenyl diphosphate synthase subunit 1)
- BMPR2 (bone morphogenetic protein receptor type 2)
- SCARB2 (scavenger receptor class B member 2)
- ZNF486 (zinc finger protein 486)
- TENT5A (terminal nucleotidyltransferase 5A)
- GHITM (growth hormone inducible transmembrane protein)
- FCGR2C (Fc gamma receptor IIc (gene/pseudogene))
- FCGR2B (Fc gamma receptor IIb)
- TAF7 (TATA-box binding protein associated factor 7)
- IDO1 (indoleamine 2,3-dioxygenase 1)
- MNDA (myeloid cell nuclear differentiation antigen)
- TCF7L2 (transcription factor 7 like 2)
- SBF2 (SET binding factor 2)
- FCGR3A (Fc gamma receptor IIIa)
- PYHIN1 (pyrin and HIN domain family member 1)
- H2AC4 (H2A clustered histone 4)
- MPEG1 (macrophage expressed 1)
- ZNF735 (zinc finger protein 735)
- LHFPL2 (LHFPL tetraspan subfamily member 2)
- FCGR2A (Fc gamma receptor IIa)
- H2AC8 (H2A clustered histone 8)
- FCN2 (ficolin 2)

Set: PMC3197176-pone.0025684.s004.xls-Targeted Up 35-Figure Annotation
Study: PMC3197176
